GO term: protein localization to spindle microtubule
Species: Drosophila melanogaster
Database: Gene Ontology annotations
Description: A process in which a protein is transported to, or maintained in, a location within a spindle microtubule.
Identifier: GO:1902889
Synonyms: protein localisation in spindle microtubule; protein localisation to spindle microtubule; protein localization in spindle microtubule
Parent terms: is a protein localization to microtubule
Aspect: biological process
Evidence codes: IMP mutant phenotype

Genes annotated directly (1):
- borr (borealin-related): involved in, IMP (has input aurB) PMID:16224046
